Organism: Arabidopsis thaliana
Source: Gene Ontology annotations
Aspect: biological process
Evidence codes: IBA biological aspect of ancestor; IEA electronic annotation

Genes annotated directly (2):
- MOR1 (ARM repeat superfamily protein): involved in, IEA
- AT4G21820 (binding / calmodulin binding protein): involved in, IBA

Further genes annotated to more specific terms (62):
- AT1G20570
- AT1G55550 (P-loop containing nucleoside triphosphate hydrolases superfamily protein)
- AT1G61000 (kinetochore protein)
- AT2G20616 (QWRF motif protein (DUF566))
- AT2G21980 (HAUS augmin-like complex subunit)
- AT2G28620 (P-loop containing nucleoside triphosphate hydrolases superfamily protein)
- AT2G36200 (P-loop containing nucleoside triphosphate hydrolases superfamily protein)
- AT2G37420 (ATP binding microtubule motor family protein)
- AT3G01015 (TPX2 (targeting protein for Xklp2) protein family)
- AT3G43610
- AT3G44050 (P-loop containing nucleoside triphosphate hydrolases superfamily protein)
- AT3G45850 (P-loop containing nucleoside triphosphate hydrolases superfamily protein)
- AT3G56900 (Transducin/WD40 repeat-like superfamily protein)
- AT5G07170 (Cell cycle regulated microtubule associated protein)
- AT5G15510 (TPX2 (targeting protein for Xklp2) protein family)
- AT5G17410
- AT5G27550 (P-loop containing nucleoside triphosphate hydrolases superfamily protein)
- AT5G27950 (P-loop containing nucleoside triphosphate hydrolases superfamily protein)
- AT5G37478 (TPX2 (targeting protein for Xklp2) protein family)
- AT5G44270 (TPX2 (targeting protein for Xklp2) protein family)
- AT5G60930 (P-loop containing nucleoside triphosphate hydrolases superfamily protein)
- AtCDC48B (ATPase, AAA-type, CDC48 protein)
- AtCDC48C (ATPase, AAA-type, CDC48 protein)
- ATK1 (kinesin 1)
- ATK2 (kinesin 2)
- ATK3 (kinesin 3)
- ATK5 (kinesin 5)
- AUG1 (HAUS augmin-like complex subunit)
- AUG2 (HAUS augmin-like complex subunit)
- AUG3 (HAUS augmin-like complex subunit)
- AUG4 (HAUS augmin-like complex subunit)
- AUG5 (HAUS augmin-like complex subunit)
- AUG6 (HAUS augmin-like complex subunit)
- AUG7 (nuclear matrix protein)
- AUR1 (ataurora1)
- AUR2 (ataurora2)
- AUR3 (ataurora3)
- CDC48 (cell division cycle 48)
- EB1a (microtubule end binding protein EB1A)
- EB1B (end binding protein 1B)
- EB1C (end binding protein 1C)
- EDE1 (ENDOSPERM DEFECTIVE protein (DUF566))
- FRA1 (P-loop containing nucleoside triphosphate hydrolases superfamily protein)
- GCP2 (gamma-tubulin complex protein 2)
- GCP4 (GAMMA-TUBULIN COMPLEX PROTEIN 4)
- GIP1
- GIP2 (mitotic-spindle organizing 1B-like protein (DUF3743))
- KICP-02 (ATP binding microtubule motor family protein)
- MMD1 (RING/FYVE/PHD zinc finger superfamily protein)
- MPS1
- QWRF2 (QWRF motif protein (DUF566))
- QWRF3 (QWRF motif protein (DUF566))
- QWRF4 (QWRF motif protein (DUF566))
- QWRF6 (QWRF motif protein (DUF566))
- QWRF7 (QWRF motif protein (DUF566))
- QWRF8 (QWRF motif protein (DUF566))
- QWRF9 (QWRF motif protein (DUF566))
- SCO3 (SNOWY COTYLEDON protein (DUF566))
- SMG7 (Telomerase activating protein Est1)
- SPC98
- TPX2
- TUBG1 (gamma-tubulin)

GO term: spindle organization
A process that is carried out at the cellular level which results in the assembly, arrangement of constituent parts, or disassembly of the spindle, the array of microtubules and associated molecules that forms between opposite poles of a eukaryotic cell during DNA segregation and serves to move the duplicated chromosomes apart.
Identifier: GO:0007051
Synonyms: spindle organisation
Parent terms: is a microtubule cytoskeleton organization; is a cell cycle process
Child terms with annotated genes: meiotic spindle organization (6); mitotic spindle organization (26); spindle assembly (48); spindle disassembly (3); spindle elongation (7)
